Organism: Homo sapiens
Source: miEAA, miRWalk Diseases mature

microRNAs (1):
- hsa-miR-184

microRNA set: Graft vs Host Disease
